# cyclobenzaprine

Organism: Homo sapiens
Source: DSigDB
Evidence: approved drug, PubChem bioassay activity

Targets (3):
- CYP1A2 (cytochrome P450 family 1 subfamily A member 2)
- CYP2D6 (cytochrome P450 family 2 subfamily D member 6 (gene/pseudogene)): Potency 6.3096 uM
- DRD1 (dopamine receptor D1): Potency 1.0 uM
